# FAT1

Organism: Homo sapiens
Source: Harmonizome dataset Pathway Commons Protein-Protein Interactions
Set type: interacting protein
Association: protein-protein associations from low-throughput or high-throughput protein-protein interaction data
Measurement: association by data aggregation

FAT atypical cadherin 1. This gene is an ortholog of the Drosophila fat gene, which encodes a tumor suppressor essential for controlling cell proliferation during Drosophila development. The gene product is a member of the cadherin superfamily, a group of integral membrane proteins characterized by the presence of cadherin-type repeats. In addition to containing 34 tandem cadherin-type repeats, the gene product has five epidermal growth factor (EGF)-like repeats and one laminin A-G domain. This gene is expressed at high levels in a number of fetal epithelia. Its product probably functions as an adhesion molecule and/or signaling receptor, and is likely to be important in developmental processes and cell communication. Transcript variants derived from alternative splicing and/or alternative promoter usage exist, but they have not been fully described. [provided by RefSeq, Jul 2008] (NCBI Entrez Gene Database, 2195)

Genes (84):
ACP2, ADNP, ADNP2, AGL, AIRE, BARD1, C2orf69, CAPNS1, CBX1, CBX3, CBX5, CCDC148, CFTR, CHAF1A, CHAF1B, CHAMP1, CHD3, CHD4, COPB1, CSE1L, CSNK2A1, CSNK2A2, CSNK2B, CTNND1, CTNND2,
DNAJA1, DNAJB1, DTNA, EGFR, EIF5B, ENAH, ERBB2, ERBB3, ERBB4, FAM120A, FER, FMN1, FYN, H2AC4, H2AC7, H2AZ2, H2BC3, H2BC7, H3-4, H4C6, HCLS1, HDAC6, HOMER1, HOMER3, HSP90AB1,
HSPA1B, INTS1, IPO7, KPNA3, KPNA4, KPNB1, LGALS4, LMNA, NINL, NLN, NOS2, NUB1, PCMT1, POGZ, PRKACA, PTPN1, S100A7, SEC61A1, SEC61A2, SFXN3, SIRT7, SMARCA4, SRC, SSH1, TRIM28,
TRIP12, TUT4, UBC, VASP, VCP, VPS4A, XPO1, XRCC6, ZBED4

Link: http://www.ncbi.nlm.nih.gov/gene/2195
